# TIMES Syndrome

Organism: Rattus norvegicus
Source: Rat Genome Database disease ontology annotations
Evidence codes: ISO sequence orthology

An autosomal dominant multisystem disorder characterized by considerable phenotypic variability, but overlapping features include telangiectasia, impaired intellectual development, microcephaly, metaphyseal dysplasia, eye abnormalities, and short stature. Caused by heterozygous mutation in the LRRC8C gene on chromosome 1p22.

Genes annotated directly (1):
- Lrrc8c (leucine rich repeat containing 8 VRAC subunit C): ISO from ClinVar; ISO from OMIM

Identifier: DOID:9009275
Synonyms: telangiectasia, impaired intellectual development, microcephaly, metaphyseal dysplasia, eye abnormalities, and short stature; TIMES
Parent terms: is a metaphyseal dysplasia; is a intellectual disability; is a microcephaly; is a telangiectasis; is a Dwarfism; is a Eye Abnormalities
